# NCEH1

Organism: Homo sapiens
Source: miEAA, miRTarBase mature

microRNAs (53):
hsa-miR-6813-5p, hsa-miR-215-5p, hsa-miR-335-5p, hsa-miR-7-5p, hsa-miR-3689b-3p, hsa-miR-637, hsa-miR-6815-3p, hsa-miR-4668-5p, hsa-miR-6871-5p, hsa-miR-6883-5p, hsa-miR-3689c, hsa-miR-744-5p, hsa-miR-192-3p, hsa-miR-4283, hsa-miR-192-5p, hsa-miR-6873-5p, hsa-miR-30b-3p, hsa-miR-6785-5p, hsa-miR-4725-3p, hsa-miR-3188, hsa-miR-361-5p, hsa-miR-8089, hsa-miR-2110, hsa-miR-330-3p, hsa-miR-3934-5p,
hsa-miR-6716-5p, hsa-miR-6799-5p, hsa-miR-30a-5p, hsa-miR-1273h-5p, hsa-miR-7155-5p, hsa-miR-4779, hsa-miR-8065, hsa-miR-6783-5p, hsa-miR-6085, hsa-miR-3689a-3p, hsa-miR-6780b-5p, hsa-miR-149-3p, hsa-miR-5697, hsa-miR-766-5p, hsa-miR-4695-5p, hsa-miR-4700-5p, hsa-miR-6780a-5p, hsa-miR-4266, hsa-miR-3184-5p, hsa-miR-7106-5p, hsa-miR-6893-5p, hsa-miR-4271, hsa-miR-4314, hsa-miR-4728-5p, hsa-miR-4667-5p,
hsa-miR-423-5p, hsa-miR-3665, hsa-miR-6779-5p
